Transcription factor: ZNF141 (zinc finger protein 141)
Species: Homo sapiens
Database: ChEA3 tissue library, ovary
Content: genes co-expressed with the factor in samples of this tissue

Co-expressed genes (300):
PTCH2, DR1, CSNK1A1, RPF1, TRIM22, EFHD2, FNBP4, MTMR12, FES, PTDSS1, CHMP3, KDM3A, SPIN2A, MARCKSL1P2, DRC11, RUFY3, CCR4, SULT1B1, APOBEC3C, SENP6, TMCO5B, ZNF726, AL023806.1, ZNF660, ORC4,
SERINC4, C3, GBP1P1, CROCCP3, SPPL2B, CSNK1G3, GPM6A, PLAA, HTN3, TEX9, SUCLG2P4, SHISA9, CHCHD3, ASPA, NADK2, MTCO1P1, LST1, DHRS12, GPR157, RP11-354K4.1, POLR3D, MRPL28, CDC73, AC008686.1, TCTN1,
CSNK1E, NCALD, OAZ1, RPP14, RP11-38O23.4, ZBTB3, SLC25A48, CFAP54, SLC4A5, SEPTIN7P9, ATAT1, TBR1, LYPD5, MLLT3, PPM1M, SLC18A1, RP11-749H20.3, RP11-631M6.2, ZSCAN5A, FTO, MMP12, HSP90AA2P, MPHOSPH9, MORC4, CEP350,
DCAF1, ZNF577, ABHD1, MTHFD2P1, GAPDHP38, ABHD18, AKAP4, ASB11, ATAD3C, STARD8, GPR85, FBXO36, BDP1, PTGES3L, TMEM213, YBX1P10, ERCC4, SLC38A6, PRR23C, RP11-456J20.1, TMEM45A, NEDD4, MDM4, VPS41, TMEM212,
CYSLTR1, NAV3, TAS2R30, TAS2R43, DCLRE1C, PTPN18, ATG7, RP11-514O12.4, HTN1, AL023875.1, PACRGL, MTRFR, DDX59, POMK, GDPGP1, TUT7, ZNF347, LDHAL6CP, FAM47E, GBP3, SWT1, BAIAP2L1, TRBV12-3, GS1-124K5.12, NBPF3,
WASHC2FP, ZMAT1, FAM177A1, SUDS3P1, RP11-1G11.2, FBXO25, FNIP2, SMAP2, BCAP31P1, DROSHA, TMEM182, PALMD, RP11-1264N5.1, RBM28, ZNF418, ZNF554, UNGP1, CNOT2, KBTBD12, AC110926.4, KPNA5, NIPBL, GMPS, SF3A3P1, DZANK1,
SLC14A1, WDPCP, PRR19, ZNF66, CTD-3006G17.2, ZC3H11D, ALG14, ZNF619, SLC25A16, KCNJ3, RP11-266I3.1, RP11-44M6.3, RBM47, RLIMP1, PTTG2, TREH, HNRNPK, PATZ1, PCDHGA12, HTRA4, CARD8, LRTOMT, VPS33A, MAP3K6, LPAR4,
GPR137C, IPO7P1, PCDHB1, SLC4A1, MEIS2, ZNF674, LRRC69, CFAP97D1, HEPACAM, SLITRK5, RP1-296G17.3, CCSER1, RP13-75G22.1, ONECUT3, ZNF397, ABR, VPS52, ZNF613, C4orf36, HAP1, RP11-33B1.1, TCF21, BCLAF3, PCBD2, ZNF19,
TBC1D8, NGLY1, AC013470.8, AP003068.18, FDPSP7, SWAP70, KCNJ2, SDHAP1, AL136097.1, PLEKHA3, KCNA7, UBE2D1, POLR1HASP, SCN2B, AC002429.5, STAT2, COG7, RSKR, ANGEL2, GUSBP5, MECOM, MS4A7, ZNF471, SCD5, ZNF667,
GRIP2, ZNF549, OR7E94P, SUCLG2P2, ZNF419, RP11-409C19.2, CD209, KCNJ15, RP11-490H24.5, FLI1, FPGT-TNNI3K, EEF1A1P3, CCDC90B, SH3D19, RP5-1132H15.3, SLC71A3P, ZNF101, CYP27C1, RPL6P27, CFAP73, THAP6, LRRC19, ZNF713, RPL14P1, ZNF233,
PPP1R14BP2, FHIT, ZNF70, CFLAR, TRIM24, AC064850.4, ZNF532, APOBEC3G, TAS2R39, TPTEP1, XKR9, SLFN5, ATPAF1, ZNF302, DNAJC5B, COX7B, RPS11P6, AKR1B1P7, TBCK, RP11-562A8.1, PKNOX2, GEMIN6, KRT18P31, RP11-570L14.1, TTLL9,
PTMAP4, PAQR7, GOLPH3L, RP11-455G16.1, CD226, RGS13, LRIG2, VWA5B1, CTD-2102P23.1, NDUFB5P1, AC156455.2, KCNAB1, THRAP3, ADAM32, PLA2G4C, UBE2MP1, NME7, BCL6, KARS1P3, ST8SIA1, PDHX, RP11-10O17.1, PGAM4, PLA2G2C, RP11-341N2.5
